# Abnormal Kidney Vasculature Morphology MP:0000530

Organism: Mus musculus
Source: Enrichr library MGI Mammalian Phenotype Level 4 2024
Set type: genes associated with a phenotype
Resource: http://www.informatics.jax.org/

Genes (17):
Tcf21 Vegfa Pdgfrb Cfh Mgp Clcnka Rgs2 Bcl2 Agt Ace Wt1 Foxc1 Abcc6 Pja2 Agtr1a Plekhg5 Ahr
